# EZH2

Organism: Homo sapiens
Source: Enrichr library Transcription Factor PPIs
Set type: proteins that physically interact with the named protein or belong to its complex

Genes (115):
- AEBP2 (AE binding protein 2)
- AKT1 (AKT serine/threonine kinase 1)
- ASXL1 (ASXL transcriptional regulator 1)
- ATF2 (activating transcription factor 2)
- ATP1A1 (ATPase Na+/K+ transporting subunit alpha 1)
- ATP1B1 (ATPase Na+/K+ transporting subunit beta 1)
- ATRX (ATRX chromatin remodeler)
- BMAL1 (basic helix-loop-helix ARNT like 1)
- BMI1 (BMI1 proto-oncogene, polycomb ring finger)
- CCDC85B (coiled-coil domain containing 85B)
- CDK1 (cyclin dependent kinase 1)
- CDK2 (cyclin dependent kinase 2)
- CDK6 (cyclin dependent kinase 6)
- CDYL (chromodomain Y like)
- CITED4 (Cbp/p300 interacting transactivator with ED-rich tail 4)
- CLOCK (clock circadian regulator)
- CRY1 (cryptochrome circadian regulator 1)
- CTNNB1 (catenin beta 1)
- CUL3 (cullin 3)
- CUL4B (cullin 4B)
- DDB1 (damage specific DNA binding protein 1)
- DLG4 (discs large MAGUK scaffold protein 4)
- DNAJB11 (DnaJ heat shock protein family (Hsp40) member B11)
- DNMT1 (DNA methyltransferase 1)
- DNMT3B (DNA methyltransferase 3 beta)
- E2F6 (E2F transcription factor 6)
- EED (embryonic ectoderm development)
- EHMT1 (euchromatic histone lysine methyltransferase 1)
- EPC1 (enhancer of polycomb 1)
- EPC2 (enhancer of polycomb 2)
- ESR1 (estrogen receptor 1)
- EWSR1 (EWS RNA binding protein 1)
- EZH1 (enhancer of zeste 1 polycomb repressive complex 2 subunit)
- GADD45G (growth arrest and DNA damage inducible gamma)
- GATA4 (GATA binding protein 4)
- GTF3C1 (general transcription factor IIIC subunit 1)
- H1-1 (H1.1 linker histone, cluster member)
- H1-7 (H1.7 linker histone)
- H3-4 (H3.4 histone, cluster member)
- H3C1 (H3 clustered histone 1)
- HDAC1 (histone deacetylase 1)
- HDAC2 (histone deacetylase 2)
- HDAC3 (histone deacetylase 3)
- HIC1 (HIC ZBTB transcriptional repressor 1)
- HOTAIR (HOX transcript antisense RNA)
- HTT (huntingtin)
- JARID2 (jumonji and AT-rich interaction domain containing 2)
- KDM2B (lysine demethylase 2B)
- KDM5A (lysine demethylase 5A)
- KLHDC2 (kelch domain containing 2)
- KMT5A (lysine methyltransferase 5A)
- MAP3K20 (mitogen-activated protein kinase kinase kinase 20)
- MAP3K7 (mitogen-activated protein kinase kinase kinase 7)
- MAPK14 (mitogen-activated protein kinase 14)
- MAPK8IP2 (mitogen-activated protein kinase 8 interacting protein 2)
- MAPKAPK3 (MAPK activated protein kinase 3)
- MED1 (mediator complex subunit 1)
- MORC3 (MORC family CW-type zinc finger 3)
- MTF2 (metal response element binding transcription factor 2)
- MYOD1 (myogenic differentiation 1)
- NCOA3 (nuclear receptor coactivator 3)
- NINL (ninein like)
- PFDN1 (prefoldin subunit 1)
- PHB2 (prohibitin 2)
- PHF1 (PHD finger protein 1)
- PHF19 (PHD finger protein 19)
- PIN4 (peptidylprolyl cis/trans isomerase, NIMA-interacting 4)
- PJA1 (praja ring finger ubiquitin ligase 1)
- PML (PML nuclear body scaffold)
- POLA2 (DNA polymerase alpha 2, accessory subunit)
- POLR2A (RNA polymerase II subunit A)
- POU5F1 (POU class 5 homeobox 1)
- PPARG (peroxisome proliferator activated receptor gamma)
- PPP1R8 (protein phosphatase 1 regulatory subunit 8)
- PRAME (PRAME nuclear receptor transcriptional regulator)
- PSMB6 (proteasome 20S subunit beta 6)
- RARA (retinoic acid receptor alpha)
- RASA1 (RAS p21 protein activator 1)
- RBBP4 (RB binding protein 4, chromatin remodeling factor)
- RBBP7 (RB binding protein 7, chromatin remodeling factor)
- RBL2 (RB transcriptional corepressor like 2)
- RBX1 (ring-box 1)
- RELA (RELA proto-oncogene, NF-kB subunit)
- RELB (RELB proto-oncogene, NF-kB subunit)
- RNF2 (ring finger protein 2)
- RORA (RAR related orphan receptor A)
- RPN2 (ribophorin II)
- RPS6KA5 (ribosomal protein S6 kinase A5)
- RUNX3 (RUNX family transcription factor 3)
- SETX (senataxin)
- SIRT1 (sirtuin 1)
- SKIC8 (SKI8 subunit of superkiller complex)
- SMN1 (survival of motor neuron 1, telomeric)
- SMS (spermine synthase)
- SMYD3 (SET and MYND domain containing 3)
- SNAI1 (snail family transcriptional repressor 1)
- SRC (SRC proto-oncogene, non-receptor tyrosine kinase)
- SS18 (SS18 subunit of BAF chromatin remodeling complex)
- SSX2 (SSX family member 2)
- STK38 (serine/threonine kinase 38)
- SUZ12 (SUZ12 polycomb repressive complex 2 subunit)
- TAF1D (TATA-box binding protein associated factor, RNA polymerase I subunit D)
- TK1 (thymidine kinase 1)
- TLE1 (TLE family member 1, transcriptional corepressor)
- TNFSF11 (TNF superfamily member 11)
- TRIM35 (tripartite motif containing 35)
- UBB (ubiquitin B)
- UBC (ubiquitin C)
- UHRF1 (ubiquitin like with PHD and ring finger domains 1)
- USP7 (ubiquitin specific peptidase 7)
- VAV1 (vav guanine nucleotide exchange factor 1)
- WSB2 (WD repeat and SOCS box containing 2)
- WT1 (WT1 transcription factor)
- YY1 (YY1 transcription factor)
- ZMYND11 (zinc finger MYND-type containing 11)
